Organism: Mus musculus
Source: miEAA, miRPathDB GO Molecular function mature

microRNAs (11):
mmu-let-7a-5p, mmu-miR-135a-5p, mmu-miR-135b-5p, mmu-miR-23a-3p, mmu-miR-23b-3p, mmu-miR-503-5p, mmu-miR-5104, mmu-miR-511-5p, mmu-miR-532-5p, mmu-miR-582-5p, mmu-miR-590-5p

microRNA set: hormone receptor binding
